Organism: Mus musculus
Source: Alliance of Genome Resources disease annotations
Evidence codes: IEA electronic annotation

Associated genes (7):
- Gucy2c (guanylate cyclase 2c): implicated via orthology, IEA based on GUCY2C (Hsa)
- Hfe (homeostatic iron regulator): implicated via orthology, IEA based on HFE (Hsa)
- Hmox1 (heme oxygenase 1): marker via orthology, IEA based on Hmox1 (Rno)
- Kit (Kit proto-oncogene receptor tyrosine kinase): marker via orthology, IEA based on Kit (Rno)
- Mmp9 (matrix metallopeptidase 9): marker via orthology, IEA based on Mmp9 (Rno)
- Nos3 (nitric oxide synthase 3, endothelial cell): marker via orthology, IEA based on Nos3 (Rno)
- Slc6a14 (solute carrier family 6 (neurotransmitter transporter), member 14): implicated via orthology, IEA based on SLC6A14 (Hsa)

Further genes annotated to more specific terms (14):
- Actg2 (actin, gamma 2, smooth muscle, enteric)
- Chrm3 (cholinergic receptor, muscarinic 3, cardiac)
- Erbb3 (erb-b2 receptor tyrosine kinase 3)
- Flna (filamin, alpha)
- Lmod1 (leiomodin 1 (smooth muscle))
- Myh11 (myosin, heavy polypeptide 11, smooth muscle)
- Myl9 (myosin, light polypeptide 9, regulatory)
- Mylk (myosin, light polypeptide kinase)
- Nup35 (nucleoporin 35)
- Pten (phosphatase and tensin homolog)
- Rrm2b (ribonucleotide reductase M2 B (TP53 inducible))
- Sgo1 (shugoshin 1)
- Spry2 (sprouty RTK signaling antagonist 2)
- Tlx2 (T cell leukemia, homeobox 2)

Disease: ileus
A condition caused by the lack of intestinal PERISTALSIS or INTESTINAL MOTILITY without any mechanical obstruction. This interference of the flow of INTESTINAL CONTENTS often leads to INTESTINAL OBSTRUCTION. Ileus may be classified into postoperative, inflammatory, metabolic, neurogenic, and drug-induced.
Identifier: DOID:8440
Synonyms: ileus of intestine
Parent terms: is a intestinal obstruction
Child terms with annotated genes: intestinal pseudo-obstruction (14)
